microRNA set: RP11-959F10.6
Species: Homo sapiens
Database: miEAA, NPInter mature

microRNAs (1):
hsa-miR-346
